Organism: Saccharomyces cerevisiae S288C
Source: Gene Ontology annotations
Aspect: molecular function
Evidence codes: EXP inferred from experiment; IBA biological aspect of ancestor; IDA direct assay; IEA electronic annotation; RCA reviewed computational analysis

Genes annotated directly (6):
- YDL124W (aldo-keto reductase superfamily protein): enables, IDA PMID:11306085; IBA
- YPR1: enables, IDA (has input D-glucose) PMID:11306085; IDA (has input glyceraldehyde) PMID:11306085; IDA (has input D-xylose) PMID:11306085; IEA; 1 more
- GCY1 (glycerol 2-dehydrogenase (NADP(+)) GCY1): enables, IDA (has input glyceraldehyde) PMID:11306085; IEA; IBA
- ARA1 (D-arabinose 1-dehydrogenase (NAD(P)(+)) ARA1): enables, IBA
- GRE3 (trifunctional aldehyde reductase/xylose reductase/glucose 1-dehydrogenase (NADP(+))): enables, EXP PMID:10407268; IDA (has input D-glucose) PMID:11306085; IDA (has input glyceraldehyde) PMID:11306085; IDA (has input D-xylose) PMID:11306085; 6 more
- YJR096W (aldo-keto reductase superfamily protein): enables, IDA (has input glyceraldehyde) PMID:11306085; IDA (has input D-xylose) PMID:11306085; IDA PMID:12271459; IBA

GO term: aldose reductase (NADPH) activity
Catalysis of the reaction: an alditol + NADP+ = an aldose + NADPH + H+.
Identifier: GO:0004032
Synonyms: alditol:NADP+ 1-oxidoreductase activity
Parent terms: is a alcohol dehydrogenase (NADP+) activity
Child terms with annotated genes: D-xylose reductase (NADPH) activity (1)
